Channa argus: curated Gene Ontology annotations
Source: UniProt-GOA
Evidence codes: ISS sequence or structural similarity

negative regulation of apoptotic process (biological process, GO:0043066)
- Q4VW66 (Leptin): involved in, ISS

positive regulation of estradiol secretion (biological process, GO:2000866)
- Q4VW66: involved in, ISS

positive regulation of female gonad development (biological process, GO:2000196)
- Q4VW66: involved in, ISS

positive regulation of luteinizing hormone secretion (biological process, GO:0033686)
- Q4VW66: involved in, ISS

positive regulation of progesterone secretion (biological process, GO:2000872)
- Q4VW66: involved in, ISS
